Abdominal Sepsis
Homo sapiens, Harmonizome dataset DisGeNET Gene-Disease Associations

Link: https://www.disgenet.org/browser/0/1/0/C1141926
Set type: disease
Association: gene-disease associations curated from genetic association studies
Measurement: genetic association by data aggregation from genome-wide association and other genetic association studies

Genes (18):
- ABCC11 (ATP binding cassette subfamily C member 11)
- ABCC8 (ATP binding cassette subfamily C member 8)
- ALB (albumin)
- CD40LG (CD40 ligand)
- IL33 (interleukin 33)
- IL6 (interleukin 6)
- ITGAL (integrin subunit alpha L)
- ITGAM (integrin subunit alpha M)
- ITGB2 (integrin subunit beta 2)
- MMP9 (matrix metallopeptidase 9)
- NLRP6 (NLR family pyrin domain containing 6)
- P2RX7 (purinergic receptor P2X 7)
- RAC1 (Rac family small GTPase 1)
- RNASE1 (ribonuclease A family member 1, pancreatic)
- S100A8 (S100 calcium binding protein A8)
- S100A9 (S100 calcium binding protein A9)
- TNC (tenascin C)
- TREM1 (triggering receptor expressed on myeloid cells 1)
